Organism: Drosophila melanogaster
Source: FlyEnrichr library GO Biological Process GeneRIF
Set type: genes linked to the term through PubMed papers that mention both

Genes (21):
- Arf1 (ADP ribosylation factor 1)
- Lrrk (Leucine-rich repeat kinase)
- 192347
- Snap29 (Synaptosomal-associated protein 29kDa)
- Cog7 (Component of oligomeric golgi complex 7)
- Pi4KIIIalpha (Phosphatidylinositol 4-kinase III alpha)
- pcs (parcas)
- ninaE (neither inactivation nor afterpotential E)
- Rab1 (Rab1)
- Yif1 (Yip1-interacting factor 1)
- asrij (asrij)
- Rab11 (Rab11)
- PAPLA1 (Phosphatidic Acid Phospholipase A1)
- sau (sauron)
- Pgant4 (Polypeptide N-Acetylgalactosaminyltransferase 4)
- Gos28 (Golgi SNARE, 28 kDa)
- Tango1 (Transport and Golgi organization 1)
- wls (wntless)
- wg (wingless)
- spen (split ends)
- Ykt6 (YKT6 v-SNARE)

Gene set: Golgi to plasma membrane transport (GO:0006893)
